Disease: brain glioma
Species: Danio rerio
Database: Alliance of Genome Resources disease annotations
Description: A brain cancer that has material basis in glial cells.
Identifier: DOID:0060108
Synonyms: Familial Glioma of Brain
Parent terms: is a brain cancer; is a high grade glioma
Child terms with annotated genes: brain glioblastoma multiforme (9); chordoid glioma (2); brain stem glioma (1); optic nerve glioma (2)
Evidence codes: IEA electronic annotation

Associated genes (27):
- baxa (BCL2 associated X, apoptosis regulator a): marker via orthology, IEA based on Bax (Rno)
- bcl2a (BCL2 apoptosis regulator a): marker via orthology, IEA based on Bcl2 (Rno)
- casp3a (caspase 3, apoptosis-related cysteine peptidase a): implicated via orthology, IEA based on Casp3 (Rno)
- casp3b (caspase 3, apoptosis-related cysteine peptidase b): implicated via orthology, IEA based on Casp3 (Rno)
- dre-mir-21-1 (microRNA 21-1): marker via orthology, IEA based on MIR21 (Hsa)
- dre-mir-21-2 (microRNA 21-2): marker via orthology, IEA based on MIR21 (Hsa)
- egfra (epidermal growth factor receptor a (erythroblastic leukemia viral (v-erb-b) oncogene homolog, avian)): implicated via orthology, IEA based on EGFR (Hsa)
- egfrb (epidermal growth factor receptor b (erythroblastic leukemia viral (v-erb-b) oncogene homolog, avian)): implicated via orthology, IEA based on EGFR (Hsa)
- fas (Fas cell surface death receptor): implicated via orthology, IEA based on Fas (Rno)
- faslg (Fas ligand (TNF superfamily, member 6)): implicated via orthology, IEA based on Faslg (Rno)
- foxa1 (forkhead box A1): marker via orthology, IEA based on FOXA1 (Hsa)
- gapdh (glyceraldehyde-3-phosphate dehydrogenase): marker via orthology, IEA based on Gapdh (Rno)
- h3-3a (H3.3 histone A): implicated via orthology, IEA based on H3-3A (Hsa)
- h3f3b.1 (H3 histone, family 3B.1): implicated via orthology, IEA based on H3-3A (Hsa)
- h3f3c (H3 histone, family 3C): implicated via orthology, IEA based on H3-3A (Hsa)
- h3f3d (H3 histone, family 3D): implicated via orthology, IEA based on H3-3A (Hsa)
- kdr (kinase insert domain receptor (a type III receptor tyrosine kinase)): marker via orthology, IEA based on KDR (Hsa)
- pik3cb (phosphatidylinositol-4,5-bisphosphate 3-kinase, catalytic subunit beta): implicated via orthology, IEA based on Pi3K92E (Dme)
- pik3cd (phosphatidylinositol-4,5-bisphosphate 3-kinase, catalytic subunit delta): implicated via orthology, IEA based on Pi3K92E (Dme)
- ptprb (protein tyrosine phosphatase receptor type b): marker via orthology, IEA based on PTPRB (Hsa)
- ptprbl (protein tyrosine phosphatase receptor type B, like): marker via orthology, IEA based on PTPRB (Hsa)
- si:ch1073-429i10.3 (si:ch1073-429i10.3): implicated via orthology, IEA based on H3-3A (Hsa)
- vegfaa (vascular endothelial growth factor Aa): marker via orthology, IEA based on VEGFA (Hsa)
- vegfab (vascular endothelial growth factor Ab): marker via orthology, IEA based on VEGFA (Hsa)
- xrcc1 (X-ray repair complementing 1): implicated via orthology, IEA based on XRCC1 (Hsa)
- xrcc3 (X-ray repair complementing 3): implicated via orthology, IEA based on XRCC3 (Hsa)
- zgc:153993 (zgc:153993): marker via orthology, IEA based on Bax (Rno)

Further genes annotated to more specific terms (14):
- dre-mir-139 (microRNA 139)
- ncam1b (neural cell adhesion molecule 1b)
- eef2l2 (eukaryotic translation elongation factor 2, like 2)
- eef2a.2 (eukaryotic translation elongation factor 2a, tandem duplicate 2)
- nf1a (neurofibromin 1a)
- prkcab (protein kinase C, alpha, b)
- lrrc32 (leucine rich repeat containing 32)
- ncam1a (neural cell adhesion molecule 1a)
- pdgfra (platelet-derived growth factor receptor, alpha polypeptide)
- eef2a.1 (eukaryotic translation elongation factor 2a, tandem duplicate 1)
- sufu (suppressor of fused homolog (Drosophila))
- nf1b (neurofibromin 1b)
- eef2b (eukaryotic translation elongation factor 2b)
- prkcaa (protein kinase C, alpha, a)
